Organism: Arabidopsis thaliana
Source: Gene Ontology annotations
Aspect: molecular function
Evidence codes: IBA biological aspect of ancestor; IDA direct assay; IEA electronic annotation; ISS sequence or structural similarity

Genes annotated directly (4):
- AT3G45070 (P-loop containing nucleoside triphosphate hydrolases superfamily protein): enables, IDA PMID:15234990; IDA PMID:23611783; IDA PMID:37349988; IEA; 1 more
- SQD1 (sulfoquinovosyldiacylglycerol 1): enables, IDA PMID:11073956
- SOT12: enables, IDA PMID:20374532; IDA PMID:23611783; IEA; IBA; 1 more
- AT2G03770 (P-loop containing nucleoside triphosphate hydrolases superfamily protein): enables, IDA PMID:23611783; IEA; IBA

Genes annotated directly: enables, IEA (6):
- AT3G50620 (P-loop containing nucleoside triphosphate hydrolases superfamily protein)
- AT3G51210 (P-loop containing nucleoside triphosphate hydrolases superfamily protein)
- SOT16
- SOT17
- SOT18
- TPST

Genes annotated directly: enables, IEA; IBA (11):
AT2G03750 AT2G27570 AT3G45080 AT4G26280 AT5G43690 SOT7 ST2A ST2B ST4A ST4B ST4C

GO term: sulfotransferase activity
Catalysis of the transfer of a sulfate group from 3'-phosphoadenosine 5'-phosphosulfate to the hydroxyl group of an acceptor, producing the sulfated derivative and 3'-phosphoadenosine 5'-phosphate.
Identifier: GO:0008146
Synonyms: sulphotransferase activity
Parent terms: is a transferase activity, transferring sulphur-containing groups
Child terms with annotated genes: protein-tyrosine sulfotransferase activity (1); aromatic desulfoglucosinolate sulfotransferase activity (3); proteoglycan sulfotransferase activity (1); brassinosteroid sulfotransferase activity (2); hydroxyjasmonate sulfotransferase activity (1); aliphatic desulfoglucosinolate sulfotransferase activity (2); flavonoid sulfotransferase activity (3)
